Curated Gene Ontology annotations of one organism
Evidence codes: ISS sequence or structural similarity

cytoplasm (cellular component, GO:0005737)
- cort (Protein cortex): located in, ISS

Organism: Biston betularia
